Kdm3a (lysine (K)-specific demethylase 3A) (part 2 of 2)
Mus musculus, TFLink, small- and large-scale evidence

Targets, continued:
Slx4, Gen1, Pcna, Hspb1, Pprc1, Asf1b, Kri1, Brwd1, Hectd2, Zfp710, Dcaf10, Nfkbia, Abcb8, Frg2f1, Ecd, Ddx55, Slc7a5, D8Ertd738e, Atxn2l, Nudt19, Ptpa, Ptcd2, Dock9, Mpc2, Hars2,
Fads2, Vim, Rnf121, Por, Snrpc, Tank, Gmnn, Gadd45g, Tmcc1, Bag6, Atosa, Zfp948, Phf21a, Zfp446, Kcp, Saraf, Fdx2, Slc25a11, Frat1, Asb15, Gpbp1, Cpsf1, Acaca, Tars2, Tmem184c,
Mdga1, Ogdh, Ranbp10, Clpp, Itpripl1, Zbtb40, Srf, Slc39a13, Cenpn, Trappc2b, Ubqln4, Snrnp70, Ivns1abp, Chka, Smim7, Nagk, Bmf, Prrc2c, Hspa13, Aifm2, Gemin4, Ifnar2, Ipo8, Heatr6, Fam133b,
Gm10720, Gabarapl1, Kif11, Faap20, Rab26, Larp1b, Adpgk, Gnas, Npr1, Atrip, Ssr3, Usp4, Myd88, Pofut2, Mcm6, Aktip, Ganc, Mlst8, Gne, Hnrnpa3, Safb, Gtf2e2, Lyrm1, Tsc22d2, Rnf167,
Mogat1, Phkg1, Foxm1, Bcl7b, Ddx49, Mia2, Commd1b, Ppm1l, Cp, Sfxn4, Ccdc80, Morc2a, Ing3, Rhobtb1, Trim39, Slc35c1, Immt, Ccdc18, Plekha1, Ptpn11, Atg10, Atp5pf, Edc4, Bcl9, Carnmt1,
Ppm1h, Rps27, Slc25a46, Mrps27, Kpna2, Ndel1, Dip2a, Tubgcp2, Eif3k, Slc33a1, Rnaseh2c, Gm9776, Eif1ad, Tm2d2, Txndc12, Mdc1, Mxd3, Fndc3b, Purb, Plekhf2, Mc5r, Tbl2, Mettl2, Wipi1, Usp49,
Sufu, Tfap4, Mief1, Anp32e, Ndufa9, Esyt1, Mdn1, Cbarp, Thap12, Gm10778, Chordc1, Spag9, Nsd3, Ighmbp2, Fbxo4, Gatad2a, Arpc3, Slc35a1, Prex2, Cadm4, Fem1b, Mettl15, Trmt44, Tpd52l2, Msh3,
Nudcd1, Capn15, Wbp11, Ppie, Mettl23, Cped1, Prdx1, Pelp1, Pfkfb1, Ms4a7, Zan, Eif4a2, Nufip2, Cep55, Trib1, Akap13, Lsm2, Lnpep, Csnk1g2, Tesmin, Adam17, Trpm7, Atf7, Ppp1r3e, Nabp2,
Morn1, Wdr93, Amfr, Pura, Lsm7, Dnajc5, Bloc1s4, Hsd11b1, Vcl, Abhd18, Vti1a, Septin9, Seh1l, Ankrd40, Nek7, Cxcl1, Ubc, Slirp, Zbed4, Tbc1d9b, Clpb, Gm10941, Ell, Hdlbp, Abcc10,
Rps16, Mrpl42, Usp48, Unc50, Dus2, Fam53a, Ankrd37, Runx1t1, Eif5a, Hnrnpd, Mpc1, Iqcg, Prkacb, Stard3nl, Rad51c, Rap1a, Abcf3, Lyrm4, Opn3, Nsun3, Speer4e2, Dcp1a, Creg1, Adhfe1, Zfp1,
Pard3, Rint1, Mdfic, Mtnap1, Anks3, Ankrd6, Ppm1d, Aacs, Pimreg, Vipas39, Ttc39d, Tent5d, Osmr, Poln, Stip1, Unc13a, Sf1, Mcl1, Dhx35, Rpl24, Lhx1, Wasf1, Tor1aip1, Nutf2, Kif18a,
Terf1, Acvr2a, Nav3, Fra10ac1, 2310057M21Rik, Mastl, Gm26938, Use1, Stau1, Dynll1, Agxt, Castor2, Samd13, Yipf6, Lgals3bp, Nol6, Pigw, Hsp90aa1, Qki, Gga1, Abcg2, Polr2i, Plpp3, Scaf4, Eps15l1,
Galnt10, Cdt1, Batf2, Hyls1, Retreg2, Lrrc40, Prpsap1, Ptk2, Ubqln1, Usp36, Abhd8, Mxi1, Hgh1, Cad, Fam227b, Ttc7, Catsperg1, Klf11, Dtx4, Atp6v0b, Insyn1, Taf12, Herc6, Actr3, Psma3,
Marchf5, Dpp9, Zdhhc5, Tbc1d31, Skp1, Aldh3a2, Sdc1, Cnot2, Fgf18, Rad51, Trap1, Pgap2, Zfp277, Cnnm3, Lig4, Foxa3, Zgpat, Asf1a, Rbm18, Gdap2, Pole4, Vhl, Mboat7, Tbx3, Sertad3,
Pgrmc2, Tsacc, Sinhcaf, Fip1l1, Mib2, Shq1, Echdc3, Rfxap, Cav2, Slc35d1, Gpn3, Ttc33, Jmjd6, Mcm8, Phb2, Megf9, Chst11, Rbm22, Zbtb8os, Uqcr10, Cnot11, Qser1, Mob1b, Nupr1, Rnf20,
Mcur1, Ascc3, Braf, Phtf1, Rack1, Atg14, Lias, Spry4, Pabpn1, Slc9d1, Asxl2, Zbtb14, Mrpl48, Rbak, Phf13, Snx11, Ufsp2, Calr3, Spdye4b, Fxr1, Esyt2, Ccar1, Irf2bp1, Cnot1, Nudt6,
Slc25a3, Ndufa5, Gmeb2, Mfsd1, Mcm3, Pitpna, Osgin2, Snrnp200, Sap30bp, Csnk1g1, Tle3, Ccdc59, Cdk9, Taz, Lpl, Gtpbp6, Dctn4, Hspe1, Fam98a, Gpr107, Fastkd1, Fgfr2, Fbxl14, Slc10a7, Mesd,
Apex2, Elf1, Mms19, Tlcd3b, Dnmt1, Gpank1, Cwc27, Cd244a, Hacl2, Hnrnpul1, Tnpo3, Dguok, Lcor, Isg20l2, Endod1, Cav1, Zbed6, Tardbp, Rassf6, Dnajb12, Tmem120a, Ccdc86, Matcap1, Wdr11, Stk10,
Ppa1, Tm4sf1, Ptcd3, Mettl21a, Hk2, Slc25a5, Vars2, Coq8a, Rbm17, Cnih4, Cdc73, Zfp622, Wdr74, Hexd, Iars1, Tbca, Alcam, Dtymk, Cyb5a, Xpo5, Pxmp4, Wbp2, Anapc4, Gda, Wdr36,
Gng12, Dcps, Cbfb, Cept1, Mtfr1, Ptbp1, Pdcl3, Sart1, Rab6a, Fyttd1, H2ac4, Yes1, Adamts14, Smarcc1, Vps13a, Homer1, Dapk3, Akap10, Smdt1, Zfp687, Uba52, Ormdl3, Bzw1, Igfbp4, Mfn2,
Kmt5b, Fcho2, Bsg, Matr3, Dtl, Stk25, Psmd6, Dxo, Kif9, Casp8, Fgfr1, Tial1, Cox8a, Casp8ap2, Mtnd5, Hgf, H2bc12, Csf1, Vps26b, Coil, Nfil3, Ddb1, Paxbp1, Ssbp2, Add1,
Zfp738, Arid1a, Frs3, Iftap, Park7, Clptm1l, Il4i1, Maskbp3, Ccnl2, Wdr75, Agpat3, Rbbp5, Rnf10, Rorc, Snx3, Tbc1d7, Etv3, Mavs, Arfip1, Asah1, Uqcrfs1, Wdr4, Zfp143, Rpl9, Gpat4,
Drosha, Gatad2b, Ciart, Gm20422, Gm10549, Rpl34, Ints4, Rhbdd1, H2ac6, Tomt, Pomt1, Rad54b, Sppl2a, Nf2, Srsf1, Cdca5, Zfp866, Cacnb3, Gnl2, Zfp322a, Rbpj, Kdm7a, Frat2, Ears2, Mettl9,
Hipk3, Glipr2, Gstp1, Banp, Tent5a, Rlim, Ift52, Gpalpp1, Tnfrsf9, L3mbtl2, Psme4, Babam1, Ahctf1, Ndufs7, Ribc1, Fancd2, Nudc, Cnst, Brca2, Polh, Skic3, Sys1, Ppp2r5b, Klf9, Gm20390,
Polr3k, Ube2i, Etfrf1, Ppp1cb, Ptgfr, Zmat3, Clic1, Pef1, Pfn1, Fos, Cops6, Vapb, Cdc42, St6galnac6, E2f1, Prmt3, Zfp511, Chtop, Vamp8, Arhgef1, Fscn1, C2cd5, Cnot12, Nthl1, Cse1l,
Zfp810, Timcc, Tcf4, Rrp9, Ndufaf5, Nudt5, Kdm3a, Dclk1, Cks1b, Mapk8, Thoc1, Ccno, Rabl3, Cacnb1, Tfpt, Nr2c2, Cnot8, Get4, Coa5, Eml4, Pus10, Strap, Rhoq, Wdr3, Gabpb2,
Abhd13, Ankrd12, Lamb3, Mpzl2, Ift56, Rgl2, Fzd8, Cep104, Asxl1, Rab10, Acaa2, Apbb3, Dhodh, Rrs1, Nln, Rhbdd2, Leng8, Farsb, 2010315B03Rik, Glyr1, Qsox1, Kat2b, Zfp768, Rsrp1, Ndufa11,
Akap8, Resf1, Rfx7, Akap8l, Gnpat, Fibp, Med17, Nup50, Mtif2, Map1lc3b, Gm28557, Mapk3, Srfbp1, Rpl4, Cdc5l, Phkb, Xrcc4, Copa, Psph, Dph6, Kpnb1, Slc25a36, Coq5, Foxk2, Mtf2,
Pigu, Rpl23, Herpud1, Fiz1, Elp6, Ncbp2, A730015C16Rik, Tmem59, Eef2k, Mgat1, Whr1, Zbtb20, Ppat, Gm20517, Cdkn2a, Ccdc163, Airim, Slc25a16, Ube2d3, Shcbp1, Ppp2r5a, Zfas1, Pex11b, Ddx56, Glrx5,
Clcn3, Rps20, Qdpr, Tars1, Slc29a1, Atg4b, Rnf227, Ccdc38, Rev3l, Ptges2, Cope, Saal1, Ints14, Sec22b, Uba5, Apex1, Fgfr1op2, Agbl3, Grk6, H2bc18, Inip, Gxylt1, Mre11a, Ccdc82, Nkiras2,
Cdk5, Pde4d, Bcar3, Jmy, Gns, Dnai7, Vamp2, Srrd, Lfng, Myo9a, Atosb, Sharpin, Cops5, Uqcc5, Rbm5, Tulp4, Cuedc2, Focad, Pbld1, Golga5, Ppme1, Lrrfip2, Eif1, Adgrl2, Dennd1b,
Usp2, Rock1, Gzmm, Gtf2f1, Psma1, Mrpl17, Txnip, Vps25, Cd24a, Trip10, Atp5mc2, Spindoc, Lztr1, Vps37b, Ctdnep1, Irx5, Gin1, Ttpal, Tstd3, Atic, St3gal2, Mettl17, Recql5, Yod1, Pola2,
Rmdn1, Metap1, Ndufb10, Ipo11, Fpgt, Washc5, Foxp4, Tasor2, Spata1, Wiz, Ubxn1, Atp10d, Dtwd2, Cnot6l, Dgat1, Nr2f6, Utp25, Ptgr3, 4933406P04Rik, Pskh1, Banf1, Kat14, Trim45, Add3, Usp53,
Nfs1, Cd82, Traf6, Tesk1, Pigg, Osbpl10, Ilrun, Maf1, Sptbn1, Pex3, Cnppd1, Nup88, Chchd3, Fbxo7, Ech1, Dsel, Tlcd1, Trnt1, Lrif1, Gm2a, Traf3ip3, Casp3, Cops4, Laptm4a, Dhrs11,
Isca1, Hook3, Gm42878, Edem3, Usp3, Adgrg1, Elp5, Abhd17b, Pex10, Slamf1, Ndrg1, Acp6, Rnf41, Nuak1, Tas1r1, Tgfbrap1, U2af1, Cyren, Rab5c, Sirt3, Dhx30, Pmvk, Ap2b1, Creld1, Mrc2,
Rars2, Serinc1, C1ra, Best3, Znfx1, Arpc4, Ttc9c, Pdcd7, Zfp708, M6pr, Specc1l, Ifrd1, Hnrnph2, Top3b, Brd3, Akr1c14, Brpf1, Smu1, Slc46a3, Srgap3, Mob3a, Rnf13, Pdzd7, Errfi1, Scamp3,
Timmdc1, Atf4, Tgs1, Trappc3l, Gm10718, Gm28047, Supt3, Mbd5, Znhit3, Fbxo22, Dnajc1, Marchf3, Cops7b, Cxxc1, Cmbl, Afdn, Pmf1, Rnf6, Comtd1, Fmo1, Cep170, Tyw3, Mecp2, Rnf139, Rhoa,
Acadm, Cct3, Ppib, Ralgapb, Gm5617, Orai1, Ctbp2, Chac2, Tia1, Pip5k1c, Siah1b, Uvssa, Slc35f6, Ror2, Dennd4b, Caln1, Orai2, Pemt, 4930558K02Rik, Zfp868, Wee1, Babam2, A930004D18Rik, Ubfd1, Trpm8,
Adamts5, Lipa, Xrcc6, Zfp598, Kctd10, Pde3b, Gstz1, Tyw2, Patl1, Vma21, Ube2j2, Ubac2, Acad9, Gprin3, Usp37, Uchl5, Anapc10, Echdc1, Plaa, Serac1, Nbr1, Erp44, Limch1, Smim10l1, Rassf8,
Acot2, Nek11, Zbtb1, Lmna, Cdc25a, Gle1, G3bp2, Xpo7, Atp5mg, Ets1, Grwd1, Lbr, Fam32a, Kctd9, Senp3, Arl5b, Gpatch1, Nol11, Mynn, Zbtb17, Glt8d2, Large1, Ferry3, Ganab, Rpl21,
Hnrnph3, Prkcd, Slc75a1, Tnpo1, Dcaf1, Tzmp1, Rbl1, Larp7, Trappc9, Polr3c, Zbtb35, Rsrc1, Maff, Snrnp35, Atp5po, Cip2a, Gstcd, Vps28, Cep70, Ift20, Gm20431, Styxl1, Ocel1, Ppp2r3d, Tomm6,
Taf5l, Smpd3, Ttll11, Gatc, Pno1, Sf3b2, H3-3a, Cars2, Rsad1, Mideas, Otub1, Cep290, Ciz1, Wipf2, Adam9, Srebf2, Psmb1, Lclat1, Rpain, Slc12a6, Wdpcp, B3gnt2, Cep135, Mrpl13, Riok2,
Trim26, Sec31a, Zfp207, Parg, Atf5, Ranbp2, Wdr26, Tpr, Wdr76, Ncapd2, Cdv3, B4galt7, Hnrnpl, Trp53rkb, Tcof1, Cox19, Dpysl2, Naa15, Pdzd2, Tor3a, Topbp1, Dnaja1, Rad23b, Bmp2k, Suox,
Rabgef1, Senp2, Itgb2l, Rnft2, Camta1, Galnt2, Kif13b, Socs1, Eif3b, Ercc8, Cpsf3, Aff1, Mul1, N4bp2l2, Ssc4d, Sgta, Fat4, Prnp, Stk40, Gnb1, Sap30, Spaca6, Rangap1, Rps6kb1, Alyref2,
Stard4, Golga1, Prn, Tab1, Rpl27, Zgrf1, Ube2l6, Ttf2, Dipk1a, Med9, Pdap1, Epn1, Trmt1l, Mpi, Yy2, Cyb5d2, Etv5, Ebf1, Bend6, B4gat1, Ppil3, Tmem109, Usp42, Nsd2, Rptor,
Dhcr7, Gm20695, Cox6c, Rpl6, Pds5a, Stat5a, Mcrs1, Cop1, Kmt2b, Gm20458, Tdrd7, Fem1a, Sra1, Dusp5, Cenpu, Nup205, Ap3d1, Dhx38, Map2k7, Ddias, Parp11, Tnc, Ift70b, Ezh2, Fat1,
Smarcb1, Oasl1, Cyp2d10, Ssu72, Mydgf, Eed, Tmem219, Clhc1, Twf1, Cep350, Triap1, Gtf3c3, Bicdl1, Abl1, Pank1, Cyhr1, Tcea1, Cdpf1, Arhgef39, Kdm5a, Etv6, Pcdh7, Npepl1, Spring1, Tef,
Bicc1, Slc49a4, Dync1i2, Zfp513, Chkb, Smim14, Dnajb5, Mtmr6, Fbxo32, Cacna2d1, Zc3h3, Abcb6, Ehbp1, Micu1, Pcbp1, Vrk1, Umad1, Zfp407, Ywhaz, Kdg4, Prune1, Polr3e, Eci1, Atp5mf, Il15ra,
Rab1a, Fancc, Shpk, Ric8b, Zw10, Pde7a, Wbp4, Cnksr3, Tbcc, Alkbh5, Mtnd4l, Acox1, Gramd4, Mgme1, Cenpl, Rplp2, Lrch4, Ifit1, Gm20715, Rap2a, Zfp148, Mcm7, Adat1, Mtrf1l, Brd10,
Dnajb6, Pdhb, Rbmxl1, Lamp1, Slc25a25, Galnt11, Fahd1, Ncbp2as2, Rrp1, Smarcd2, Rock2, Maea, Atg101, Hars1, Btg1, Tmem167b, Kif13a, Hps4, Mzf1, Srcap, Hsd11b2, Ddr2, Ddx54, Psmd5, Slc25a32,
Sema6d, Mapkap1, Tfdp2, Zfp266, Pcmtd1, Pigz, Snrpd3, Tada3, Dixdc1, Kif2c, Dennd6b, Jtb, Rrp7a, Tmem230, Ppm1b, Tnfaip3, Osgep, Psmd7, Ergic1, Mlec, Amd1, Rexo2, Marchf6, Uspl1, Xrn1,
Nat9, Zfp408, Pex13, Tada2a, Polr1a, Trappc10, Nelfa, Stk11, Bop1, Ccdc191, Anapc16, Ilf2, Rcor3, Med4, Irs3, Rad51ap1, Xndc1, Rbbp8, Sun1, Sema3g, Mettl25, Ap2a2, Dedd, Eif3e, Srsf2,
Jmjd1c, Ppp2r2d, Gtpbp10, Rnpc3, Zdhhc1, Thg1l, Rgmb, Zfp384, Clp1, Fbxo5, Zfp607b, Anxa2r2, Dohh, Cox20, Vps45, H2-T22, Borcs7, Myh9, Nme1, Tsfm, Impdh2, Csnk1a1, Aldh1l2, Bod1, Cyp1b1,
Eif2a, Abhd11, Ndufa2, H2ax, Tbccd1, Stat6, Hoxa7, Tsr1, Mrpl21, Itgb5, Cbx5, Prmt5, Bmpr1a, Sirt1, Sh3gl1, Phf23, Hmgcr, Nup153, Prkce, Catspere2, B2m, Apbb2, Trmo, Fam110b, Ss18l1,
Arhgap35, Cutc, Fxr2, Mapk7, Rps3a1, Trim35, Alkbh1, Akap11, Qrich1, Hcls1, Selenos, 1810024B03Rik, Sgsh, Nans, Senp1, Avpi1, B3gat3, Katnb1, Zfp748, Ier2, Ciapin1, Pigl, Arl3, Clcn4, Srrm3,
Fbxo36, Stim1, Naf1, Zfp113, Tmem179b, Usp1, Pla2g6, Ddx20, Mgst1, Stoml1, Mbtps1, Nol9, Birc2, Atp5f1e, Cfap410, Brms1, Hmgb2, Fut10, Gbe1, Ddx3x, Mpzl1, Ggnbp2, Rabggtb, Rad18, Cep295,
Rai14, Kin, Zc2hc1a, Rilp, Rnf170, Nop58, Slc19a2, Gm9758, Abcd3, Osbp, Rbks, Mmaa, Rhbdd3, Smg7, Hspa9, Ctdsp1, Pdss1, Trnau1ap, Ciao1, Arl2, Ccl25, Usp46, Alg10, Tcta, Agpat5,
Kdsr, Kif1c, Epc1, Mapkbp1, Dux, Cnot10, Hnrnpa2b1, Srebf1, Top2a, Mob4, Cd47, Hnrnpdl, Dusp11, Ndufs1, Mettl8, Rbm27, Kctd14, Mfap1b, Morn5, Degs1, Rmnd5a, Arhgap23, Crppa, Tmem116, Dlx6,
Ddx19a, Slc26a11, Aplf, Brk1, 3110070M22Rik, Epb41l2, Apip, Plod3, Prkdc, Armh3, Ccdc134, Ifi35, Usp9x, Itfg2, Hspa5, Brca1, Decr2, Tsn, Adgrl1, Nufip1, Jak2, Atp6v1h, Ddx18, Tlcd3a, Ncoa2,
Orm1, Ppp3r1, Selenow, Cdk11b, Kifc5b, 1700064H15Rik, Trappc3, Mims1, Tarbp2, Ppfia4, Gpr108, Zfp46, Tmem242, Cdkn2aip, Rab27a, Senp8, Edem1, Atxn7l3, Cdc14b, Fbl, Ctsa, Septin7, Obi1, Parl, Rtraf,
Trmt13, Fbxo33, Slc38a12, Pate2, Eloa, Sppl2b, Etfb, Cfap97d1, Carf, Tsc22d4, Oplah, Lrp11, Klhdc4, Bnc2, Cecr2, Ppdpf, Copz1, Ccdc127, Tut1, Tbc1d24, Mrps23, Ptgs2, Atf1, Sfxn3, Shld2,
Gm14190, Pan2, Mtbp, Brd2, Wwc2, Ccar2, Oard1, Magi2, Sdc2, Ubap2, Git2, Sec24c, Opn1sw, Rabl6, Ndufaf2, Rpl18a, Rps12, Creb3l3, Slc25a39, Mapre1, Lars1, Limk1, Dot1l, Ak2, Stmn1,
Suco, Kdm4d, Plekhg2, Arl14ep, Nucleolin, Camk1, Ist1, Ap5m1, Anxa2, Elp1, Washc2, Tbkbp1, Smc1a, Nol8, Tubgcp3, Bod1l, Atxn7l2, Golga2, Stk38, Taf6l, Sfxn5, Taf10, Rpl7l1, Mef2a, Tuba1a,
Rmnd1, Zfp599, Flvcr2, Washc1, Rps14, Knl1, Hsf1, Wdr53, Rbm42, Ing5, Elmod3, Crip2, Vps33a, Mtss2, Mdp1, Cox18, Vmac, Ddit3, Rwdd4a, Rbm15, Rnase4, Alg2, Izumo4, Zfyve16, Arhgef40,
Appbp2, Kmt2e, Rest, Hdac4, Aak1, Asns, Spin4, Spop, Tm9sf3, A930033H14Rik, Ndufb2, Hal, Gbp6, Tmed9, Ang, Ppp1r14b, Dcaf6, Sgms1, H2ac11, Nrip1, St13, Crtc3, Wdr5b, Mrps18c, Pradc1,
Terf2, Acss2, Ankle2, Golm1, Pym1, Dtnbp1, Rubcn, Ier3ip1, Hinfp, Ubr4, Ppp4r3b, Timm22, Sema5b, Rab8a, Phb1, Bltp1, Hadha, Atp5f1d, Prep, Hint3, Ttc14, Afg1l, Tubd1, Lrg1, Zswim6,
Psmc3ip, Ccng1, Ubap2l, Pcm1, Arhgap19, Txlna, Exd1, Hif1an, Bad, Srr, Gpr137c, St7l, Spcs2, Ranbp1, Ints13, Tmem39a, Pten, Tbc1d19, Tpbg, Josd1, Bltp3a, Vps37a, Fbxo45, Rrn3, Oxsr1,
Atp6v0a1, Parp3, Ptrhd1, Uba6, Ugdh, Asb3, Spag1, Mapk1ip1l, Rpf1, Tatdn1, Tssc4, S100a1, Hps5, Nup133, Mob1a, Mtnd1, Coa7, Nars2, Znhit1, Ahcyl2, Tox, P4ha2, Slc10a6, Odad3, Mob2,
Ddit4, Rab8b, Kmt5a, Zswim7, Zfp438, Fyn, Pisd, Vps4b, Nr4a3, Kdm6b, Fermt2, Thrap3, Dym, Foxp1, Adrb1, Efl1, Slc38a10, Lmbr1l, Gtpbp3, Adh5, Luc7l2, P3h1, Dbil5, Lox, Dhrs7,
Mpv17l, Rcl1, Prorp, Slx9, Gtf3c4, Catsper2, Macf1, Mbtps2, Six1, Lamtor5, Slc6a6, Zfp560, Srsf6, Adgre5, Fdft1, Rad23a, Arfrp1, Rps26, Nphp1, Tmem169, Atl1, Tfpi, Adar, Surf6, Smarcad1,
Dnah6, Zfp638, Htra2, Tcirg1, Map3k6, Med20, Zscan21, Lpcat3, Snupn, Tubb2b, Slc30a5, Men1, Mpdu1, Fstl3, Trip4, Tpp2, Tm9sf1, Orc3, Enoph1, Pck1, Cflar, Eef1a1, Sf3b1, Isy1, Polr2b,
Calm2, Calm1, Il1r1, Ahi1, Ogt, Dram2, Psmb2, Irx2, Serhl, Zeb2, Cdk4, Mettl6, Sec13, Plekha2, Klf7, Cenpp, Polr3gl, Stambpl1, Zmat5, H2ac13, Exosc4, Apba3, Mertk, Plekha4, Xbp1,
Jun, Atg13, Smurf1, Slc25a45, Nmd3, Nxf1, Tmtc3, Dnttip2, Cald1, Eml3, Serf2, Eif3d, Mrps10, Map3k8, Kidins220, Phf6, Chchd2, Cand1, Brat1, Lrrc1, Rrp8, Rnf4, Cdc37l1, Rusc2, Sigmar1,
Adnp, Fam222a, Pde6d, Naa38, Snx7, Lrrc27, Heatr1, Selenom, Bbc3, Gins2, Orc4, Vmp1, Lsm4, Commd9, Usp32, Il3ra, Cramp1, Ino80d, Spns1, Dpm1, Tsc2, Tpcn2, Nme2, Pdk1, Raver1,
Psen1, Pogz, Myl12a, Gm7008, Kif20a, Colec12, Gpr180, Sh3bp1, Abhd12, Frmd4a, Ift80, Sgtb, Stag2, Apc, Zfp597, Polg, Mrpl1, Snap29, Gnaq, Ttc1, Ercc5, Syvn1, Tox4, Gabarap, Tomm5,
Phospho2, Evi5, Polq, Supt16, Nr4a2, Micos10, Fmc1, Gpr19, Atad3a, Ube4a, Top1mt, Ndor1, Smim19, Dusp28, Usp15, Letmd1, Ubb, Desi2, Fbxo24, Dync2li1, Mepce, Nkiras1, Nt5m, Rita1, Cfdp1,
Safb2, Psmb6, Gtf2e1, Smcr8, Ccnh, Mars1, Tap1, Ncald, Slc52a2, Dtx2, Ptpn12, Rpl37a, Zfp672, Paxip1, Derpc, Mospd3, Rsbn1, Cldnd1, Ube2j1, Ropn1l, Fbxw2, Trabd, Chchd1, Nab2, Tssk6,
Hycc2, Cdk19, Dnajc17, Sart3, Eef1akmt2, Arhgap1, Gli1, Kng2, Aff4, Angptl4, Hdhd2, Dctn3, Smg8, Map3k12, Anapc15, Tbl3, Ndufa8, Dnase1l1, Rpl3, 2610021A01Rik, Rcan2, Poc1b, Zfp644, Zfp777, Sass6,
Mlf2, Mlycd, Kbtbd2, Smad3, 9430015G10Rik, Tiparp, Fbf1, Skic8, Timm23, Rbl2, Dcun1d3, Cdc123, Tecpr1, Lyst, Zbtb25, Arv1, Bivm
